Organism: Rattus norvegicus
Source: Rat Genome Database disease ontology annotations
Evidence codes: ISO sequence orthology

Genes annotated directly (1):
- Pank4 (pantothenate kinase 4): ISO from OMIM; ISO from ClinVar PMID:25741868

Disease: cataract 49
A cataract characterized by congenital cataract located in the posterior region of the lens and that has material basis in heterozygous mutation in the PANK4 gene on chromosome 1p36.32.
Identifier: DOID:0061366
Synonyms: CTRCT49; posterior cataract 49
Parent terms: is a autosomal dominant disease; is a cataract
